# mitotic DNA replication initiation

Organism: Saccharomyces cerevisiae S288C
Source: Gene Ontology annotations
Aspect: biological process
Evidence codes: IBA biological aspect of ancestor; IEA electronic annotation; IMP mutant phenotype; NAS non-traceable author statement

Any DNA replication initiation involved in mitotic cell cycle DNA replication.

Genes annotated directly (7):
- CHL1 (DNA helicase): involved in, NAS PMID:27397686
- CTF4 (chromatin-binding protein CTF4): involved in, NAS PMID:27397686
- MCM2 (MCM DNA helicase complex subunit MCM2): involved in, IMP PMID:8224843; IMP PMID:9407029; IBA
- MCM3 (MCM DNA helicase complex subunit MCM3): involved in, IMP PMID:8224843; IBA; IEA
- MCM4 (MCM DNA helicase complex subunit MCM4): involved in, IBA
- POL1 (DNA-directed DNA polymerase alpha catalytic subunit POL1): involved in, IEA
- SLD3 (Sld3p): involved in, IBA

Complexes and other annotated entities (1):
- CHL1-CTF4 complex: involved in, NAS PMID:27397686

Identifier: GO:1902975
Synonyms: DNA replication initiation involved in mitotic cell cycle DNA replication
Parent terms: is a nuclear cell cycle DNA replication initiation; is a mitotic cell cycle process; part of mitotic DNA replication
